Curated gene-disease associations, DisGeNET
Organism: Homo sapiens

Hyperinsulinism due to HNF1A deficiency: HNF1A
Hyperinsulinism due to HNF4A deficiency: HNF4A
Hyperinsulinism due to uncoupling protein 2 deficiency: UCP2
Hyperkalemia: CYP17A1, INS
Hyperkalemic Periodic Paralysis Type 2: SCN4A
Hyperkalemic periodic paralysis: SCN4A, KCNE3, CLCN1
Hyperkeratosis, diffuse palmoplantar (tylosis): RHBDF2
Hyperlipidemia, Familial Combined: LPL, USF1, FASLG
Hyperlipoproteinemia Type I: LPL, APOC2
Hyperlipoproteinemia Type III: APOE, APOA5
Hyperlipoproteinemia Type IV: APOA5, LIPI
Hyperlipoproteinemia Type V: APOA5
Hyperlysinemia, Periodic: AASS
Hyperlysinemia, type I: AASS
Hyperlysinemias: AASS
Hypermanganesemia with Dystonia Polycythemia and Cirrhosis: SLC30A10
Hypermanganesemia with dystonia 2: SLC39A14
Hypermethioninemia: MAT1A, AHCY, GNMT
Hypermethioninemia due to deficiency of glycine N-methyltransferase: GNMT, AHCY, MAT1A
Hypermobility syndrome: NRK
Hypernatremia: POMC
Hyperopia, High: MYRF
Hyperornithinemia: OAT
Hyperostosis: PTH
Hyperostosis Cranialis Interna: SLC39A14
Hyperoxia: CYP1A1, AHR, TNFRSF1A
Hyperparathyroidism: CASR, CCND1, PTH1R
Hyperparathyroidism-Jaw Tumor Syndrome: CDC73
Hyperphenylalaninaemia: PAH, QDPR
Hyperphenylalaninemia with primapterinuria: PCBD1
Hyperphenylalaninemia, BH4-Deficient, B: GCH1
Hyperphenylalaninemia, Non-Phenylketonuric: QDPR, PAH
Hyperphosphatasemia with bone disease: TNFRSF11B, TNFRSF11A
Hyperpigmentation: SLC29A3, AHR, RPL27A
Hyperpipecolic Acidemia: HSD17B4, PIPOX
Hyperplastic polyposis syndrome: RNF43
Hyperproinsulinemia: INS
Hyperprolinemia type 2: ALDH4A1
Hypersomnia with Periodic Respiration: BCHE
Hypersomnia, Recurrent: TRPV4
